TMEM201 (Homo sapiens): relations recorded in curated interaction databases

TMEM201 interacts with ALK (IntAct/BioGRID) [PMID 35384245]; APBA3 (BioGRID) [PMID 33961781]; APLNR (BioGRID) [PMID 33961781]; ATP2A1 (BioGRID) [PMID 34079125]; ATP2A3 (BioGRID) [PMID 33961781]; B3GNT3 (BioGRID) [PMID 33961781]; B4GAT1 (BioGRID) [PMID 33961781]; BICD2 (BioGRID) [PMID 28718761]; BIRC3 (BioGRID) [PMID 30948266]; C3orf52 (BioGRID) [PMID 33961781]; CA9 (BioGRID) [PMID 28692057]; CANX (BioGRID) [PMID 35271311]; CCNF (BioGRID) [PMID 36114006]; CFTR (IntAct) [PMID 36012204]; CGRRF1 (BioGRID) [PMID 26186194, 33961781]; CHRNA1 (BioGRID) [PMID 33961781]; CIC (BioGRID) [PMID 29844126]; CLEC17A (IntAct/BioGRID) [PMID 32296183]; CPLX4 (IntAct/BioGRID) [PMID 32296183]; CRELD1 (BioGRID) [PMID 33961781]; CUL3 (BioGRID) [PMID 35563538]; CXCR4 (BioGRID) [PMID 33961781]; CYB5R3 (IntAct/BioGRID) [PMID 32296183]; CYP19A1 (BioGRID) [PMID 33961781]; DERL1 (BioGRID) [PMID 34079125].
TMEM201 interacts with DNAJC1 (IntAct/BioGRID) [PMID 32296183]; DNAJC25 (BioGRID) [PMID 33957083]; EGLN3 (BioGRID) [PMID 26972000]; EMD (IntAct/BioGRID) [PMID 21610090, 32296183, 34079125]; ENTPD2 (BioGRID) [PMID 33961781]; EP300 (BioGRID) [PMID 33742100]; ESR2 (BioGRID) [PMID 29509190]; EVA1B (BioGRID) [PMID 33961781]; FANCD2 (BioGRID) [PMID 31180492]; FATE1 (IntAct/BioGRID) [PMID 32296183]; FBXO6 (BioGRID) [PMID 22268729]; FRMD3 (IntAct/BioGRID) [PMID 32296183]; FZR1 (BioGRID) [PMID 33306668]; GABRD (BioGRID) [PMID 33961781]; GFAP (BioGRID) [PMID 34079125]; GOLM2 (BioGRID) [PMID 32296183]; GP9 (BioGRID) [PMID 33961781]; GPR152 (IntAct/BioGRID) [PMID 32296183]; GPR182 (BioGRID) [PMID 33961781]; GPR55 (BioGRID) [PMID 33961781]; GPRC5B (BioGRID) [PMID 33961781]; H4C1 (BioGRID) [PMID 30804502]; H4C11 (BioGRID) [PMID 30804502]; H4C12 (BioGRID) [PMID 30804502]; H4C13 (BioGRID) [PMID 30804502].
TMEM201 interacts with H4C14 (BioGRID) [PMID 30804502]; H4C15 (BioGRID) [PMID 30804502]; H4C16 (BioGRID) [PMID 30804502]; H4C2 (BioGRID) [PMID 30804502]; H4C3 (BioGRID) [PMID 30804502]; H4C4 (BioGRID) [PMID 30804502]; H4C5 (BioGRID) [PMID 30804502]; H4C6 (BioGRID) [PMID 30804502]; H4C8 (BioGRID) [PMID 30804502]; H4C9 (BioGRID) [PMID 30804502]; HHIPL1 (BioGRID) [PMID 33961781]; HLA-DPA1 (IntAct/BioGRID) [PMID 26186194, 28514442, 33961781]; HLA-DQA1 (BioGRID) [PMID 33961781]; HLA-DRB1 (BioGRID) [PMID 33961781]; HSD3B7 (BioGRID) [PMID 34079125]; KCNE3 (BioGRID) [PMID 33961781]; KCNG4 (BioGRID) [PMID 33961781]; KCNJ9 (IntAct/BioGRID) [PMID 32296183]; KCNK3 (IntAct) [PMID 36012204]; LGR4 (BioGRID) [PMID 33961781]; LHFPL5 (IntAct/BioGRID) [PMID 32296183]; LMBR1L (BioGRID) [PMID 31073040]; LMNA (BioGRID) [PMID 22412018, 24623722, 24927568, 32344865, 34079125]; LRRC25 (IntAct/BioGRID) [PMID 32296183]; LRRC59 (BioGRID) [PMID 34079125].
TMEM201 interacts with MARCHF3 (BioGRID) [PMID 32614325]; MFF (IntAct/BioGRID) [PMID 32296183]; MINAR1 (IntAct/BioGRID) [PMID 32296183]; MUSK (IntAct/BioGRID) [PMID 35384245]; MYC (BioGRID) [PMID 29467282]; NDUFAF2 (IntAct/BioGRID) [PMID 32296183]; NUAK1 (IntAct/BioGRID) [PMID 32707033]; NUP155 (BioGRID) [PMID 34079125]; NUP35 (BioGRID) [PMID 24927568, 32344865]; OS9 (BioGRID) [PMID 33961781]; OTULINL (BioGRID) [PMID 31056421]; P2RY8 (BioGRID) [PMID 33961781]; PCDHB3 (BioGRID) [PMID 33961781]; PCDHB7 (BioGRID) [PMID 33961781]; PIGH (BioGRID) [PMID 33961781]; PLEKHA4 (BioGRID) [PMID 31091453]; PROKR1 (BioGRID) [PMID 33961781]; PTPN5 (IntAct/BioGRID) [PMID 32296183]; PXMP2 (BioGRID) [PMID 34079125]; RAB5B (IntAct/BioGRID) [PMID 26496610]; RAB7A (BioGRID) [PMID 34432599]; RHOA (BioGRID) [PMID 31871319]; RHOD (BioGRID) [PMID 31871319]; RHOF (BioGRID) [PMID 31871319]; RIPK4 (IntAct/BioGRID) [PMID 26972000].
TMEM201 interacts with RNF183 (BioGRID) [PMID 33961781]; RNF4 (BioGRID) [PMID 29180619]; RNF43 (BioGRID) [PMID 34702444]; RPN1 (BioGRID) [PMID 34079125]; RPN2 (BioGRID) [PMID 34079125]; SCAP (BioGRID) [PMID 33961781]; SEC61B (BioGRID) [PMID 34079125]; SEC62 (BioGRID) [PMID 34079125]; SLC16A11 (IntAct) [PMID 28666119]; SLC26A6 (IntAct/BioGRID) [PMID 32296183]; SLC39A4 (BioGRID) [PMID 33961781]; SSR1 (BioGRID) [PMID 34079125]; ST7 (BioGRID) [PMID 29395067]; STAU1 (BioGRID) [PMID 30948266]; STIM1 (BioGRID) [PMID 34079125]; STX18 (BioGRID) [PMID 33961781]; STYK1 (IntAct/BioGRID) [PMID 32707033]; SYNE3 (BioGRID) [PMID 34079125]; SYNPO (IntAct/BioGRID) [PMID 26496610]; TEX28 (IntAct/BioGRID) [PMID 28514442, 33961781]; TEX28P1 (IntAct/BioGRID) [PMID 28514442, 33961781]; TEX28P2 (IntAct/BioGRID) [PMID 28514442, 33961781]; TGOLN2 (BioGRID) [PMID 35696571]; TMEM237 (IntAct/BioGRID) [PMID 32296183]; TMEM268 (BioGRID) [PMID 33961781].
TMEM201 interacts with TMEM35A (IntAct/BioGRID) [PMID 32296183]; TMPO (BioGRID) [PMID 34079125]; TMT1A (BioGRID) [PMID 34079125]; TMX2 (IntAct/BioGRID) [PMID 32296183]; TSPAN15 (BioGRID) [PMID 33961781]; UBAC2 (IntAct/BioGRID) [PMID 22119785]; UBC (BioGRID) [PMID 28190767]; VCP (BioGRID) [PMID 29540532]; VEZT (BioGRID) [PMID 32296183]; VIPR1 (BioGRID) [PMID 33961781]; ZDHHC12 (BioGRID) [PMID 33961781]; ZRANB1 (BioGRID) [PMID 35944360].